Organism: Rattus norvegicus
Source: Alliance of Genome Resources disease annotations
Evidence codes: IAGP association of genotype and phenotype; IEA electronic annotation

Associated genes (19):
- Hps5 (HPS5, biogenesis of lysosomal organelles complex 2 subunit 2): implicated via orthology, IEA based on HPS5 (Hsa)
- Kxd1 (KxDL motif containing 1): implicated via orthology, IEA based on Kxd1 (Mmu)
- Bloc1s4 (biogenesis of lysosomal organelles complex 1 subunit 4): implicated via orthology, IEA based on Bloc1s4 (Mmu)
- Hps4 (HPS4, biogenesis of lysosomal organelles complex 3 subunit 2): implicated via orthology, IEA based on HPS4 (Hsa)
- Bloc1s1 (biogenesis of lysosomal organelles complex-1, subunit 1): implicated via orthology, IEA based on Blos1 (Dme), bloc1s1 (Dre)
- Snapin (SNAP-associated protein): implicated via orthology, IEA based on snpn-1 (Cel)
- Hps3 (HPS3, biogenesis of lysosomal organelles complex 2 subunit 1): implicated via orthology, IEA based on HPS3 (Hsa)
- Rab38 (RAB38, member RAS oncogene family): implicated, IAGP PMID:19897744; IAGP (Rab38<ru>) PMID:19897744
- Hps6 (HPS6, biogenesis of lysosomal organelles complex 2 subunit 3): implicated via orthology, IEA based on HPS6 (Hsa)
- Bloc1s2 (biogenesis of lysosomal organelles complex-1, subunit 2): implicated via orthology, IEA based on bloc1s2 (Dre)
- Slc7a11 (solute carrier family 7 member 11): implicated via orthology, IEA based on Slc7a11 (Mmu)
- Cxcr4 (C-X-C motif chemokine receptor 4): marker via orthology, IEA based on CXCR4 (Hsa)
- Ccz1 (CCZ1 vacuolar protein trafficking and biogenesis associated): implicated via orthology, IEA based on ccz-1 (Cel)
- Bloc1s5 (biogenesis of lysosomal organelles complex 1 subunit 5): implicated via orthology, IEA based on Bloc1s5 (Mmu)
- Vps33a (VPS33A core subunit of CORVET and HOPS complexes): implicated via orthology, IEA based on Vps33a (Mmu)
- Ap3b1 (adaptor related protein complex 3 subunit beta 1): implicated via orthology, IEA based on AP3B1 (Hsa)
- Ccl5 (C-C motif chemokine ligand 5): marker via orthology, IEA based on CCL5 (Hsa)
- Rabggta (Rab geranylgeranyltransferase subunit alpha): implicated via orthology, IEA based on Rabggta (Mmu)
- Dtnbp1 (dystrobrevin binding protein 1): implicated via orthology, IEA based on dtnbp1a (Dre)

Further genes annotated to more specific terms (5):
Ap3d1, Bloc1s3, Bloc1s6, Hps1, Rab27a

Disease: Hermansky-Pudlak syndrome
A syndrome characterized by oculocutaneous albinism, bleeding problems due to platelet storage pool defect, visual impairment and lysosomal accumulation of ceroid lipofuscin.
Identifier: DOID:3753
Synonyms: Hermanski-Pudlak syndrome; HPS
Parent terms: is a platelet storage pool deficiency; is a Inherited Blood Coagulation Disease; is a Syndromic Oculocutaneous Albinism
Child terms with annotated genes: Hermansky-Pudlak syndrome 1 (3); Hermansky-Pudlak syndrome 2 (2); Hermansky-Pudlak syndrome 3 (1); Hermansky-Pudlak syndrome 4 (1); Hermansky-Pudlak syndrome 5 (1); Hermansky-Pudlak syndrome 6 (1); Hermansky-Pudlak syndrome 7 (1); Hermansky-Pudlak syndrome 8 (1); Hermansky-Pudlak syndrome 9 (1); Hermansky-Pudlak syndrome 10 (1); Hermansky-Pudlak syndrome 11 (1)
